Organism: Homo sapiens
Source: Harmonizome dataset DisGeNET Gene-Disease Associations
Set type: disease
Association: gene-disease associations curated from genetic association studies
Measurement: genetic association by data aggregation from genome-wide association and other genetic association studies

Genes (302):
ABCG2, ACSBG1, ADAM10, AHSA1, AICDA, AIMP2, AK1, AKT1, ALOX5, ANPEP, ANXA1, APOBEC3B, AR, ARHGAP24, ARHGAP29, ARID1A, ATM, ATN1, ATR, ATRIP, AURKA, AURKB, BACH2, BAX, BCL10,
BCL11A, BCL2, BCL2L11, BCL6, BCL9, BIK, BIRC3, BLM, BMI1, BMP7, BRAF, BRD4, BSG, BTK, BTLA, C11orf65, CAP1, CARD11, CASP8, CBLL2, CCDC50, CCL19, CCL3, CCNB1, CCND1,
CCND2, CCND3, CCNG1, CCR7, CD19, CD200, CD274, CD276, CD28, CD36, CD40, CD40LG, CD5, CD6, CD70, CD74, CD79A, CD83, CDC42BPA, CDK4, CDK6, CDK7, CDKN1A, CDKN1B, CDKN2A,
CDKN2B, CFDP1, CHEK1, CLEC4D, CNR1, CNTNAP1, COMMD3-BMI1, CRBN, CRK, CRP, CSF1R, CTNNB1, CTSC, CTTN, CXCL12, CXCR3, CXCR4, DCK, DCTN6, DNER, DNMT1, DOHH, DPP4, E2F8, EIF4E,
EIF4EBP1, EIF4G2, EPHB2, ESR2, EXOC2, EZH1, EZH2, F10, FASN, FBXO10, FCER2, FCGR3A, FH, FMOD, FOXO1, FOXO3, FUT1, GATA6, GEMIN4, GLI1, GLIS2, GNAZ, GPT, GRAP2, GREM1,
GSK3B, GSTP1, HACD1, HDAC1, HDAC6, HEY1, HILPDA, HPGDS, HSP90AA1, HSPA5, IBTK, IFI27, IGF1, IGF2, IGF2BP3, IGH, IGK, IGLL5, IL10, IL12A, IL12B, IL2, IL21, IL4, IRF4,
KLF4, KMT2A, KMT2D, KRT20, LAIR1, LAT2, LCK, LEF1, LNPEP, LOC102723407, LOC102724971, LOC105379528, LPL, LTB, MALT1, MAP3K7, MAPK1, MAPK14, MAPK8, MCL1, MDM2, MDM4, MEF2B, MIB1, MIP,
MKI67, MLH1, MME, MMP2, MMP9, MRC1, MRPL28, MS4A1, MS4A4A, MSH2, MSX1, MT1A, MTAP, MTOR, MUL1, MYC, MYCN, MYD88, MYOM2, NCAM1, NECTIN2, NEDD8, NME1, NOS1, NOS2,
NOTCH1, NOTCH2, NR2C2, NTRK1, NUCLEOLIN, NXT1, PAG1, PARP1, PAX5, PBK, PDCD1, PDCD1LG2, PDE3B, PDE7B, PDZK1IP1, PECAM1, PIK3CA, PIK3CB, PIK3CD, PIK3CG, PIM1, PIM2, PLSCR1, PMAIP1, PMS1,
POLDIP2, PPP2R1B, PRAME, PRDM1, PRDX1, PRELP, PRKN, PRMT5, PSMD2, PSMD9, PTK2, PTPRC, RAC1, RAD1, RANGAP1, RAPH1, RB1, RGS13, RGS18, RNF19A, RTEL1, RUNX2, SCN10A, SDC1, SERPINA5,
SERPINB6, SERPING1, SETMAR, SHH, SLC29A1, SLC35B2, SLC7A4, SMARCA1, SMUG1, SOCS3, SORBS1, SOX11, SOX12, SOX4, ST14, STAT1, STAT3, STAT5B, SUB1, SUZ12, SYK, TAL1, TCL1A, TCL1B, TERT,
TGM2, TICAM2, TMED7, TMED7-TICAM2, TNF, TNFRSF10A, TNFRSF8, TNFRSF9, TNFSF10, TNFSF13B, TOP2A, TP53, TP53INP1, TP73, TPX2, UBR5, USP2, VCP, VEGFA, WEE1, WNT10A, WNT3, WNT5A, XPO1, ZAP70,
ZEB1, ZNRD2

Gene set: Malignant Lymphoma
Link: https://www.disgenet.org/browser/0/1/0/C0555202
